Organism: Homo sapiens
Source: ChEA3, ARCHS4 co-expression library
Content: the 300 genes whose expression follows the factor's most closely across public RNA-seq samples

Co-expressed genes (300):
MARK2P14, MZT1P1, FAM221A, TRIM73, TCF23, ZBTB8B, PKD1L2, HCAR1, ZNF713, ZNF557, CATSPERG, BCAS4, PPP5D1P, ZNF793, TMEM266, AP4S1, TMEM105, OR7D2, ZNF665, PCDHB1, FOXL2NB, ZNF674, F2RL3, KIF6, NPFFR1,
ZNF738, CA5A, LINC02210, SLC22A25, NFE2L1, LHFPL5, ZNF891, ZBTB3, ACOXL, PCBD2, TMEM134, KIR3DX1, NPAP1, CAPNS1, LDHAL6CP, FAAP24, ZNF716, PAAF1, METTL6, PDCD6IPP2, MORN3, DDX50P1, IZUMO2, ZNF471, ACTG1P9,
ZNF774, PSPN, FAM227A, PDZD7, GANAB, STPG1, NCMAP, PCDHA9, ZNF382, TMPRSS11BNL, RILPL1, PRR19, OLA1P3, FBXO48, STMND1, PCDHA4, ZNF843, CYP27C1, STRC, MOGAT3, NUCB1, CNR2, GALR1, NUGGC, ZNF568,
NRDE2, SLC14A2, ZNF321P, TSLIG3C, GLB1L3, MINK1, MTFMT, ZNF383, CEACAM22P, EFCAB3, SLC9A4, ZNF969P, KCTD19, TFAP4, ZNF99, CARD14, BNIP3P28, CCDC122, ADGRD2, TMEM213, CCDC169, WDR73, GTF2IP7, SNX29P2, RNFT2,
CATSPERB, HTN1, ZNF785, GNB1, ZC3H12D, MCF2L2, ATXN7L3, ZNF70, ZNF500, ZNF556, MKRN9P, FAM168B, BLTP2, TMEM68, INSL6, SEC61A1, HTR3B, P4HB, PGBD4, UPF1, HYKK, CHMP4B, ZNF385C, CDC42BPB, ZNF320,
ZBTB8A, FAM120A, MGAT4B, GSTT4, RHBG, SLFN12L, ASPA, SFXN2, RDH13, TLN1, ATP1A1, HYPK, GSDMA, LRRC74B, ZNF284, MPV17L, SLC9A3P3, MAS1, C5AR2, IFT22, KCNG4, CRTAP, OPRD1, GUSBP3, ANAPC15,
P2RX5-TAX1BP3, AMD1P4, ZKSCAN3, SH2D3A, TLCD2, MRPS17P1, TCAF2, HINFP, THAP5, MYH9, PRELID3A, SEPTIN14, ZFP14, RRBP1, NXNL2, CFAP92, MFN2, RAD9B, PICALM, THAP6, ATP1A4, ZNF26, CDC50A, SCLY, ZNF670-ZNF695,
COX18, CYP4F8, ABCA9, EFCAB6, HUNK, RPL23AP36, SZRD1, PINLYP, SKA1, SFT2D3, CFAP69, RAD23B, ZDHHC15, LRRC36, STOML1, TERB1, LAMP1, ZNF8, CHAF1B, NOS1, SLC52A1, GTF2IRD2, XKR9, TMEM170A, UQCRHL,
GPR107, SPATA6L, NOMO2, SPIRE2, RPS6KA5, USHBP1, TSLIG1, PTGR2, NICN1, SLC25A45, ZNF584, CRYBB2P1, GFOD2, TCTN2, RPAIN, HERC2P5, SLC39A7, GVQW1, ZNF626, RPL21P135, ACBD7, IL12RB1, PDE11A, DZANK1, CPT1C,
LASP1, MDS2, IDO2, AP1S3, SLC35D4, BCL2L2, ZNF431, GYG2P1, LRRC59, MPRIP, PODNL1, MYO1C, ASB18, GABPB2, DELEC1, ZNF850, QTRT2, LAMC1, TRAPPC2, GLIPR1L2, CLLU1, TCEANC2, MARCKSL1P2, ZNF396, RAD51D,
KCNV1, RPS6KL1, PRKACA, IRAK1BP1, RBM22P2, ASLP1, NOP9, SPATA33, ZNF506, KIF1C, SCN11A, MOGS, ZNF619, FAM228B, HERC2P8, CCDC158, CLN3, INPPL1, MRLN, ZNF37BP, FER1L5, NANOG, ZNF829, ARF3, IAH1,
U2AF2, TMEM78, DCLRE1C, MPLKIP, APP, STAG3L2, TMC2, COA8, PKNOX1, MOCS3, TPTE2P2, OR13C8, ZNF554, ANKS4B, GIPR, CATIP, SANBR, TPM4, GEMIN6, ZC3H8, TAF8, ZFP30, PCDHGA8, PTCHD1, APBA3

Transcription factor: ZNF786 (zinc finger protein 786)
